Kinked brainstem
Homo sapiens, Human Phenotype Ontology gene annotations

A kinked appearance of the brainstem, i.e., an exaggerated flexure.

Identifier: HP:0012793
Synonyms: Kinked brain stem
Parent terms: is a Abnormal brainstem morphology

Genes with this phenotype in their diseases (6):
- BLTP1 (bridge-like lipid transfer protein family member 1): Alkuraya-Kucinskas syndrome (OMIM:617822)
- FKRP (fukutin related protein): muscular dystrophy-dystroglycanopathy (congenital with brain and eye anomalies), type A1 (OMIM:236670, 1/2)
- FKTN (fukutin): muscular dystrophy-dystroglycanopathy (congenital with brain and eye anomalies), type A1 (OMIM:236670, 1/2)
- LARGE1 (LARGE xylosyl- and glucuronyltransferase 1): muscular dystrophy-dystroglycanopathy (congenital with brain and eye anomalies), type A1 (OMIM:236670, 1/2)
- POMT1 (protein O-mannosyltransferase 1): muscular dystrophy-dystroglycanopathy (congenital with brain and eye anomalies), type A1 (OMIM:236670, 1/2)
- POMT2 (protein O-mannosyltransferase 2): muscular dystrophy-dystroglycanopathy (congenital with brain and eye anomalies), type A1 (OMIM:236670, 1/2)
